Disease: auditory neuropathy and optic atrophy
Species: Caenorhabditis elegans
Database: Alliance of Genome Resources disease annotations
Description: A multiple mitochondrial dysfunctions syndrome characterized by bilateral auditory neuropathy and optic atrophy that has material basis in homozygous or compound heterozygous mutation in the FDXR gene on chromosome 17q25.
Identifier: DOID:0070735
Synonyms: ANOA; AUDITORY NEUROPATHY-OPTIC ATROPHY SYNDROME; FDXR-related condition; MMDS9A; multiple mitochondrial dysfunctions syndrome 9A
Parent terms: is a autosomal recessive disease; is a multiple mitochondrial dysfunctions syndrome; is a vestibulocochlear nerve disease; is a Auditory Neuropathy; is a Hereditary Optic Atrophies
Evidence codes: IEA electronic annotation

Associated genes (1):
- Y62E10A.6 (NADPH:adrenodoxin oxidoreductase, mitochondrial): implicated via orthology, IEA based on FDXR (Hsa)
